Organism: Homo sapiens
Source: Harmonizome dataset GO Biological Process Annotations
Set type: biological process
Association: gene-biological process associations from curated gene annotations
Measurement: association by literature curation

Genes (22):
- GATA6 (GATA binding protein 6)
- FOXP3 (forkhead box P3)
- TGFB2 (transforming growth factor beta 2)
- SMAD3 (SMAD family member 3)
- PTGS2 (prostaglandin-endoperoxide synthase 2)
- IL13 (interleukin 13)
- WNT11 (Wnt family member 11)
- CD24 (CD24 molecule)
- CX3CL1 (C-X3-C motif chemokine ligand 1)
- CD34 (CD34 molecule)
- CD46 (CD46 molecule)
- ATF2 (activating transcription factor 2)
- XCL1 (X-C motif chemokine ligand 1)
- FURIN (furin, paired basic amino acid cleaving enzyme)
- HIF1A (hypoxia inducible factor 1 subunit alpha)
- SERPINF2 (serpin family F member 2)
- ATP6AP2 (ATPase H+ transporting accessory protein 2)
- CDH3 (cadherin 3)
- SMAD4 (SMAD family member 4)
- CD2AP (CD2 associated protein)
- THBS1 (thrombospondin 1)
- SERPINB7 (serpin family B member 7)

Gene list: regulation of transforming growth factor beta production
Any process that modulates the frequency, rate, or extent of production of transforming growth factor-beta. (Gene Ontology, GO_0071634)
Link: http://amigo.geneontology.org/amigo/term/GO:0071634
